Gene class: Elevated expression in Large ducts (cell type (protein)) (part 1 of 2)
Species: Homo sapiens
Database: Human Protein Atlas

Genes (638):
- PCMTD1: (group enriched, 384639.2 Intensity)
- NAV2: (cell type enhanced, 9360055.0 Intensity)
- GLYATL2: (cell type enriched, 1943438.6 Intensity)
- RBP2: (group enriched, 684985.4 Intensity)
- TACSTD2: (group enriched, 112026489.4 Intensity)
- MEIS2: (cell type enhanced, 201307.7 Intensity)
- MITD1: (cell type enhanced, 4705327.3 Intensity)
- RUSC1: (group enriched, 603672.0 Intensity)
- ZG16B: (cell type enriched, 46827623.7 Intensity)
- GMDS: (cell type enhanced, 41576310.9 Intensity)
- ITGA2: (cell type enhanced, 22813650.8 Intensity)
- TESK1 (testis associated actin remodelling kinase 1): (cell type enhanced, 329344.0 Intensity)
- CIP2A: (group enriched, 2233887.1 Intensity)
- CYP4B1: (cell type enriched, 273274.1 Intensity)
- OVCA2: (cell type enhanced, 1203240.2 Intensity)
- IFNGR1: (cell type enriched, 476209.5 Intensity)
- CST1: (cell type enriched, 81864667.3 Intensity)
- NFAT5: (cell type enriched, 1064148.5 Intensity)
- CLCNKA: (group enriched, 4008499.6 Intensity)
- CELSR1: (cell type enhanced, 2945098.2 Intensity)
- NEK4: (cell type enhanced, 1727010.2 Intensity)
- POLRMT: (cell type enhanced, 5676625.6 Intensity)
- CDH19: (group enriched, 151359.2 Intensity)
- BPIFB2: (cell type enriched, 7162307.4 Intensity)
- ILDR1: (group enriched, 155728.4 Intensity)
- RPS29: (group enriched, 7803101.8 Intensity)
- TAF9: (cell type enhanced, 1593304.2 Intensity)
- COQ10B: (cell type enhanced, 13124478.5 Intensity)
- RAB11FIP3: (group enriched, 7299536.4 Intensity)
- SELENON: (cell type enhanced, 489222.1 Intensity)
- TSPEAR: (group enriched, 618886.5 Intensity)
- ZNF624 (zinc finger protein 624): (cell type enriched, 319364.3 Intensity)
- MUC5B: (cell type enriched, 6112231.1 Intensity)
- RAI1: (group enriched, 456568.4 Intensity)
- NGFR: (group enriched, 129704.8 Intensity)
- DAB2IP: (cell type enhanced, 12979301.2 Intensity)
- FZR1: (cell type enriched, 880190.5 Intensity)
- LRRC1: (cell type enhanced, 6097946.2 Intensity)
- ZNF672: (cell type enhanced, 413176.0 Intensity)
- LARS2: (cell type enhanced, 60534125.5 Intensity)
- RGPD3 (RANBP2 like and GRIP domain containing 3): (cell type enriched, 360673.0 Intensity)
- CMC2: (cell type enhanced, 2924660.3 Intensity)
- CUEDC2 (CUE domain containing 2): (cell type enhanced, 880574.2 Intensity)
- MRPL53: (cell type enhanced, 8131188.8 Intensity)
- FA2H: (cell type enhanced, 533547.2 Intensity)
- SLC43A3: (cell type enhanced, 1337261.0 Intensity)
- CDC42BPG: (cell type enhanced, 23957479.4 Intensity)
- CD151: (cell type enhanced, 9610164.2 Intensity)
- ATP6V1B1: (group enriched, 140024513.7 Intensity)
- MRPL51: (cell type enriched, 56089.2 Intensity)
- NOA1: (cell type enhanced, 1768748.3 Intensity)
- MTRES1: (group enriched, 120223.2 Intensity)
- NUDT8 (nudix hydrolase 8): (cell type enhanced, 4329479.5 Intensity)
- MPPE1: (cell type enhanced, 2335001.2 Intensity)
- KLK1: (group enriched, 58111013.6 Intensity)
- ABHD17A: (cell type enhanced, 536342.9 Intensity)
- MED24: (cell type enriched, 11346957.1 Intensity)
- PUSL1: (group enriched, 2925336.4 Intensity)
- TRIM62 (tripartite motif containing 62): (group enriched, 4786.7 Intensity)
- CNGB1 (cyclic nucleotide gated channel subunit beta 1): (cell type enriched, 74019.6 Intensity)
- CST5: (cell type enriched, 2870262.8 Intensity)
- WDTC1: (cell type enhanced, 821002.0 Intensity)
- STEAP1: (cell type enriched, 3665681.1 Intensity)
- PLSCR3: (cell type enhanced, 1228743.4 Intensity)
- AVPI1: (cell type enhanced, 162134.0 Intensity)
- MYC: (cell type enriched, 23362.0 Intensity)
- GCNT3: (group enriched, 470572.1 Intensity)
- C6orf58: (cell type enriched, 823421.6 Intensity)
- RPAP2: (group enriched, 214899.6 Intensity)
- BAZ1A: (group enriched, 34999251.6 Intensity)
- IDH2: (group enriched, 1860421121.5 Intensity)
- BMI1: (cell type enhanced, 2883817.0 Intensity)
- FAM3B: (group enriched, 703683.4 Intensity)
- SIX2: (cell type enriched, 516109.4 Intensity)
- CLDN7: (group enriched, 129067.0 Intensity)
- CLMN: (cell type enhanced, 22508412.8 Intensity)
- SPATS2L: (cell type enhanced, 5077999.4 Intensity)
- CAPN2: (cell type enhanced, 121539575.9 Intensity)
- COX6A1: (cell type enhanced, 78035762.1 Intensity)
- DCTN6: (cell type enhanced, 656100.1 Intensity)
- UGT2A1: (cell type enriched, 5041.2 Intensity)
- CHCHD7: (cell type enhanced, 374217.4 Intensity)
- TMCO4: (cell type enhanced, 1101360.3 Intensity)
- TFEB: (cell type enhanced, 296031.1 Intensity)
- SLC16A3: (group enriched, 1205848.3 Intensity)
- MTERF4: (cell type enhanced, 929620.5 Intensity)
- ATP13A5: (cell type enriched, 1784642.6 Intensity)
- PEDS1: (cell type enhanced, 320484.8 Intensity)
- EDA2R: (cell type enriched, 20727.3 Intensity)
- SCGB1D1: (cell type enriched, 1389.3 Intensity)
- UBXN2A: (cell type enhanced, 6523.0 Intensity)
- CPPED1: (cell type enhanced, 16171744.2 Intensity)
- UQCC4: (cell type enhanced, 188922.9 Intensity)
- RHBDD3: (group enriched, 214734.7 Intensity)
- RIN3: (cell type enhanced, 1699940.7 Intensity)
- MPV17L2: (cell type enhanced, 312856.7 Intensity)
- MRPL47: (cell type enhanced, 31397937.0 Intensity)
- DNAJC14 (DnaJ heat shock protein family (Hsp40) member C14): (cell type enhanced, 174942.6 Intensity)
- SMIM8: (cell type enhanced, 253326.2 Intensity)
- MICU2: (cell type enhanced, 1864726.0 Intensity)
- SETD9: (cell type enhanced, 2120044.2 Intensity)
- MRPS18C: (group enriched, 242328.2 Intensity)
- F10: (group enriched, 629087.3 Intensity)
- GRAMD1C: (group enriched, 250460.4 Intensity)
- CST2: (cell type enriched, 36283724.9 Intensity)
- PTCD2: (group enriched, 1172111.5 Intensity)
- CBR3: (group enriched, 56108558.2 Intensity)
- VWA5A: (cell type enhanced, 37274935.2 Intensity)
- CHCHD5 (coiled-coil-helix-coiled-coil-helix domain containing 5): (group enriched, 59804.9 Intensity)
- CNKSR1: (cell type enhanced, 1384167.1 Intensity)
- ANKRD40: (group enriched, 51913.8 Intensity)
- TMEM120B (transmembrane protein 120B): (cell type enriched, 13955.2 Intensity)
- MRPL49: (cell type enhanced, 24218476.2 Intensity)
- CIMAP2: (group enriched, 105005.1 Intensity)
- TNS4: (cell type enriched, 2063807.6 Intensity)
- MTG2: (cell type enhanced, 2272171.5 Intensity)
- AFAP1: (cell type enhanced, 22004205.0 Intensity)
- AFG1L (AFG1 like ATPase): (cell type enhanced, 20915522.8 Intensity)
- MRPL38: (cell type enhanced, 20375794.9 Intensity)
- DNASE1 (deoxyribonuclease 1): (group enriched, 299036.4 Intensity)
- KREMEN1: (cell type enriched, 6231.9 Intensity)
- TRAF7: (group enriched, 11078538.4 Intensity)
- KRT80: (group enriched, 57091851.6 Intensity)
- CYP2C18: (group enriched, 417231.8 Intensity)
- DUOX1: (group enriched, 9168811.3 Intensity)
- ARHGAP8: (cell type enhanced, 2844693.2 Intensity)
- SLC45A4: (cell type enriched, 1231501.3 Intensity)
- MKNK2 (MAPK interacting serine/threonine kinase 2): (group enriched, 28307.7 Intensity)
- MRM1: (group enriched, 2456300.9 Intensity)
- POU2F1: (cell type enhanced, 3459346.9 Intensity)
- CHMP4C: (cell type enhanced, 3020587.6 Intensity)
- ATP6V1C2: (group enriched, 53405510.7 Intensity)
- PDLIM4: (group enriched, 19043148.2 Intensity)
- RAB27B: (cell type enhanced, 11001465.3 Intensity)
- OGDHL: (cell type enhanced, 115170979.8 Intensity)
- ZFC3H1: (cell type enhanced, 654128.1 Intensity)
- MTFP1: (group enriched, 12408481.2 Intensity)
- TSEN2: (cell type enhanced, 1586286.9 Intensity)
- PRELID3B: (cell type enriched, 3524.1 Intensity)
- FREM2: (group enriched, 152912185.1 Intensity)
- MPZL2: (cell type enhanced, 956905.0 Intensity)
- CRACR2B: (group enriched, 1525669.8 Intensity)
- DUSP19: (cell type enhanced, 220924.5 Intensity)
- NMNAT3: (cell type enhanced, 55910871.0 Intensity)
- PRRG4: (cell type enriched, 235638.0 Intensity)
- MATK: (group enriched, 398676.1 Intensity)
- MRPL28: (cell type enhanced, 7648814.9 Intensity)
- ZBTB7C: (group enriched, 70539.5 Intensity)
- SRGAP1 (SLIT-ROBO Rho GTPase activating protein 1): (cell type enhanced, 3483785.8 Intensity)
- CRACR2A: (group enriched, 2496809.5 Intensity)
- HSPA6: (group enriched, 29292744.1 Intensity)
- TCAF2: (cell type enhanced, 6984558.1 Intensity)
- MRPS18A: (group enriched, 1833281.2 Intensity)
- GALNT4: (group enriched, 1784150.5 Intensity)
- EDRF1: (cell type enhanced, 64476.5 Intensity)
- LRRC26: (cell type enriched, 1279967.1 Intensity)
- SEZ6L: (group enriched, 5641567.2 Intensity)
- VANGL1: (group enriched, 1226477.0 Intensity)
- TAF5L: (cell type enhanced, 603322.2 Intensity)
- PBX1: (group enriched, 1989589.6 Intensity)
- POP5 (POP5 ribonuclease P/MRP subunit): (group enriched, 71452.6 Intensity)
- HOOK1: (cell type enhanced, 22359937.8 Intensity)
- MST1R (macrophage stimulating 1 receptor): (group enriched, 616054.8 Intensity)
- IGHA2: (cell type enhanced, 8271517.0 Intensity)
- GTPBP10: (cell type enhanced, 8716708.6 Intensity)
- NR3C2: (cell type enhanced, 379242.2 Intensity)
- N4BP3: (group enriched, 3888287.2 Intensity)
- PRR5L: (group enriched, 367376.3 Intensity)
- ZSCAN26: (group enriched, 174997.6 Intensity)
- CAST: (cell type enhanced, 83425897.8 Intensity)
- ENPP3: (group enriched, 4943475.5 Intensity)
- MRPL39: (cell type enhanced, 17105820.2 Intensity)
- SYTL2 (synaptotagmin like 2): (cell type enhanced, 1528343.7 Intensity)
- NCKAP5: (cell type enriched, 8979.2 Intensity)
- PLXNB3 (plexin B3): (cell type enhanced, 1641380.4 Intensity)
- SLC25A5: (cell type enhanced, 1579260014.7 Intensity)
- TREX1: (cell type enhanced, 650978.7 Intensity)
- METTL17: (cell type enhanced, 4984659.0 Intensity)
- VPS37B: (cell type enhanced, 1101715.6 Intensity)
- HYCC2: (group enriched, 4110669.0 Intensity)
- MRPL41 (mitochondrial ribosomal protein L41): (cell type enhanced, 23565676.4 Intensity)
- ACP6: (group enriched, 1748233.4 Intensity)
- S100G: (cell type enriched, 178745.3 Intensity)
- MRPL2: (cell type enhanced, 13351244.1 Intensity)
- SLC25A6: (cell type enhanced, 4128946.3 Intensity)
- MRPL30: (group enriched, 344864.3 Intensity)
- BSND: (group enriched, 6110221.7 Intensity)
- GPC4: (cell type enhanced, 1234578.6 Intensity)
- CHADL: (group enriched, 178929.7 Intensity)
- CFAP91: (group enriched, 1731913.5 Intensity)
- PLCB4: (cell type enhanced, 10917153.6 Intensity)
- STAC: (cell type enriched, 100995.2 Intensity)
- KCNK7: (cell type enriched, 120220.3 Intensity)
- NHEJ1 (non-homologous end joining factor 1): (cell type enriched, 5121756.6 Intensity)
- KRT17: (group enriched, 49959228.2 Intensity)
- AGPAT3: (group enriched, 18326555.4 Intensity)
- COX11: (cell type enhanced, 47366.9 Intensity)
- PALM2AKAP2: (cell type enhanced, 39729004.9 Intensity)
- INPP5J: (group enriched, 2290477.4 Intensity)
- DUSP22 (dual specificity phosphatase 22): (cell type enhanced, 348776.0 Intensity)
- SLC5A5: (cell type enriched, 195980278.2 Intensity)
- LLGL2: (cell type enhanced, 67597016.5 Intensity)
- MRPL55: (cell type enhanced, 4914272.7 Intensity)
- TCAIM: (group enriched, 1418043.3 Intensity)
- PGAP4: (cell type enhanced, 8359432.7 Intensity)
- FOXP1: (group enriched, 12736308.7 Intensity)
- MRPL3: (cell type enhanced, 14429884.8 Intensity)
- MRPS12: (cell type enhanced, 92351.0 Intensity)
- RTKN: (cell type enhanced, 8293448.1 Intensity)
- KRT38: (cell type enriched, 236961.1 Intensity)
- MRPL27 (mitochondrial ribosomal protein L27): (cell type enriched, 10526536.3 Intensity)
- BET1: (group enriched, 268159.9 Intensity)
- CDCP1 (CUB domain containing protein 1): (group enriched, 2586185.5 Intensity)
- KATNAL2: (group enriched, 20005245.0 Intensity)
- COMTD1: (cell type enhanced, 17459828.3 Intensity)
- PRICKLE3: (group enriched, 299652.6 Intensity)
- MRPS33 (mitochondrial ribosomal protein S33): (cell type enhanced, 622428.6 Intensity)
- MRPL14 (mitochondrial ribosomal protein L14): (cell type enhanced, 2119123.5 Intensity)
- SLC9A2: (cell type enriched, 267810.4 Intensity)
- SLC26A9: (cell type enriched, 13324151.4 Intensity)
- TRMU: (cell type enhanced, 6511965.9 Intensity)
- RAB20: (cell type enhanced, 3716966.8 Intensity)
- NOXA1: (cell type enhanced, 371338.2 Intensity)
- PRB3: (cell type enriched, 10017.7 Intensity)
- CA13: (cell type enriched, 7028281.0 Intensity)
- ADGRG1: (cell type enhanced, 163972.8 Intensity)
- COQ2: (group enriched, 91926.1 Intensity)
- NDUFAF4: (cell type enhanced, 27619801.9 Intensity)
- B3GNT3: (cell type enriched, 599374.3 Intensity)
- SCNN1B: (cell type enhanced, 5495203.8 Intensity)
- LYRM2: (cell type enriched, 32436.6 Intensity)
- MRPL17: (cell type enhanced, 7015994.3 Intensity)
- NSMAF: (cell type enhanced, 1451405.1 Intensity)
- DMAC2L (distal membrane arm assembly component 2 like): (cell type enhanced, 25496814.8 Intensity)
- COL11A1: (group enriched, 245201.7 Intensity)
- PCNX3: (cell type enhanced, 182879.4 Intensity)
- C1orf226: (cell type enhanced, 945960.0 Intensity)
- NEK3: (cell type enhanced, 197950.4 Intensity)
- PYROXD2: (cell type enhanced, 21231207.8 Intensity)
- TRPM7: (group enriched, 3809400.5 Intensity)
- TRPT1 (tRNA phosphotransferase 1): (cell type enhanced, 56588.7 Intensity)
- TRIAP1: (group enriched, 209544.2 Intensity)
- SLC6A2: (group enriched, 187497.6 Intensity)
- GTF2E2: (cell type enriched, 57599098.0 Intensity)
- MAOB: (cell type enhanced, 271034200.1 Intensity)
- TIMM17A (translocase of inner mitochondrial membrane 17A): (cell type enriched, 2474.7 Intensity)
- SCPEP1: (cell type enhanced, 12963313.7 Intensity)
- WHRN: (group enriched, 26887.4 Intensity)
- GCNT1: (group enriched, 91052.6 Intensity)
- ATP5F1E: (group enriched, 700592.6 Intensity)
- SLC25A29: (cell type enhanced, 4079436.2 Intensity)
- LGALS3 (galectin 3): (group enriched, 467510215.8 Intensity)
- HSD17B8: (cell type enhanced, 50301165.4 Intensity)
- MRPL16 (mitochondrial ribosomal protein L16): (cell type enhanced, 10945895.9 Intensity)
- PARS2: (cell type enhanced, 15975536.1 Intensity)
- MRPL52: (cell type enhanced, 1103265.2 Intensity)
- NSUN4: (cell type enhanced, 4712975.2 Intensity)
- IGHV3-73: (cell type enriched, 836683.5 Intensity)
- KRT79: (cell type enhanced, 23295432.4 Intensity)
- ATP13A4: (group enriched, 90931.1 Intensity)
- CTTNBP2: (group enriched, 607945.9 Intensity)
- CDC50B: (group enriched, 1344373.6 Intensity)
- KLRG2: (cell type enriched, 414111.3 Intensity)
- KDM3A: (group enriched, 352397.8 Intensity)
- SLC29A1: (cell type enhanced, 11780753.7 Intensity)
- HOMER2 (homer scaffold protein 2): (cell type enhanced, 19047070.3 Intensity)
- MIPEP: (cell type enhanced, 27007748.4 Intensity)
- B3GALNT1: (group enriched, 135857.4 Intensity)
- MRPL11: (cell type enhanced, 31207234.8 Intensity)
- CLK1 (CDC like kinase 1): (group enriched, 474737.2 Intensity)
- ST14: (cell type enhanced, 6335424.4 Intensity)
- KRT8: (cell type enhanced, 8979525398.9 Intensity)
- MIMS2: (cell type enriched, 501707.3 Intensity)
- PGAP6: (group enriched, 59296.8 Intensity)
- TGFB3: (cell type enriched, 1705.5 Intensity)
- GPX2: (cell type enriched, 7725990.7 Intensity)
- MRPL20: (cell type enhanced, 8472571.3 Intensity)
- MLLT3: (group enriched, 184788.3 Intensity)
- FXYD3: (cell type enriched, 12998213.0 Intensity)
- PIP: (cell type enriched, 36131826.9 Intensity)
- MED21: (cell type enhanced, 192506.4 Intensity)
- RAB11FIP4: (group enriched, 122681.7 Intensity)
- MTERF3: (cell type enhanced, 3391970.4 Intensity)
- FAM43A: (cell type enriched, 840478.0 Intensity)
- ZNF750: (cell type enriched, 179372.6 Intensity)
- JUN: (cell type enhanced, 20194.4 Intensity)
- IFIT2: (cell type enhanced, 2617870.0 Intensity)
- CA6 (carbonic anhydrase 6): (cell type enriched, 17686648.8 Intensity)
- PRKAG2: (cell type enhanced, 24592890.5 Intensity)
- USH2A: (cell type enriched, 98741.1 Intensity)
- LNX1 (ligand of numb-protein X 1): (group enriched, 985196.6 Intensity)
- QRSL1: (cell type enhanced, 3875136.6 Intensity)
- TLR6: (group enriched, 44451.2 Intensity)
- MAN1C1: (cell type enhanced, 2221428.1 Intensity)
- SLFN13: (group enriched, 352667.2 Intensity)
- VWA8: (cell type enhanced, 100451711.1 Intensity)
- AXIN1: (group enriched, 4092.6 Intensity)
- TJP3: (group enriched, 8057975.2 Intensity)
- SLC4A11: (cell type enriched, 2048469.4 Intensity)
- BCL2L2: (cell type enhanced, 3675432.6 Intensity)
- MRM2: (cell type enhanced, 664800.4 Intensity)
- GFER: (cell type enhanced, 2387323.5 Intensity)
- FASTKD1: (group enriched, 9369911.5 Intensity)
- CA8: (cell type enriched, 4381936.3 Intensity)
- MED15: (cell type enhanced, 1428091.2 Intensity)
- ZNF189: (cell type enhanced, 1674758.7 Intensity)
- TBC1D30: (group enriched, 172145.5 Intensity)
- SLC25A23: (cell type enhanced, 5970510.9 Intensity)
- SNTB1 (syntrophin beta 1): (cell type enhanced, 44592826.0 Intensity)
- ARF6: (cell type enhanced, 90525299.8 Intensity)
- RIPK4: (cell type enhanced, 86522.7 Intensity)
- KRT7 (keratin 7): (cell type enriched, 4994478684.5 Intensity)
- ATP8B1: (group enriched, 5362467.0 Intensity)
- IRF6: (cell type enhanced, 5467783.6 Intensity)
- OXSM: (cell type enhanced, 23494342.9 Intensity)
- BPIFA2: (cell type enriched, 98599146.8 Intensity)
- CEBPZOS: (cell type enhanced, 235747.6 Intensity)
- SLC6A6 (solute carrier family 6 member 6): (group enriched, 2632084.8 Intensity)
